Gene list: LOC568866
Species: Danio rerio
Database: FishEnrichr library GO Biological Process 2018
Set type: genes annotated to a Gene Ontology biological process

Genes (56):
csf1ra, tfap2b, ercc3, erbb4b, arhgap10, si:dkey-8e10, pimr108, sbk3, pimr80, alk, pimr106, pdcd2, LOC100333446, map3k19, lmtk2, tie1, pimr105, map2k2b, ddr2l, pimr85, pimr79, nes, si:ch211-57m13, ccnd2b, erbb3b,
chuk, pimr81, pimr82, pimr70, map2k2a, csf1rb, pimr83, si:zfos-2326c3, pimr58, erbb4a, wnt11, pimr212, pimr59, ppm1kb, slkb, ewsr1a, pimr76, slka, ephb3, pimr88, ephb6, pimr109, pimr78, pimr75, pimr69,
ephb1, pimr214, met, fbxo5, erbb3a, ntrk1
